Organism: Mus musculus
Source: miEAA, NPInter precursor

microRNAs (1):
- mmu-mir-222

microRNA set: NONMMUG034519
